Organism: Homo sapiens
Source: Harmonizome dataset CTD Gene-Disease Associations
Set type: disease
Association: gene-disease associations by manual literature curation
Measurement: association by literature curation

Genes (45):
- RPGR (retinitis pigmentosa GTPase regulator)
- RPGRIP1L (RPGRIP1 like)
- CP (ceruloplasmin)
- GDNF (glial cell derived neurotrophic factor)
- RDH12 (retinol dehydrogenase 12)
- PDE6B (phosphodiesterase 6B)
- IFT80 (intraflagellar transport 80)
- NMNAT1 (nicotinamide nucleotide adenylyltransferase 1)
- CRX (cone-rod homeobox)
- NRL (neural retina leucine zipper)
- BCL2 (BCL2 apoptosis regulator)
- AHI1 (Abelson helper integration site 1)
- RAX2 (retina and anterior neural fold homeobox 2)
- SOD1 (superoxide dismutase 1)
- RHO (rhodopsin)
- CCND1 (cyclin D1)
- CASP3 (caspase 3)
- MYC (MYC proto-oncogene, bHLH transcription factor)
- AKT1 (AKT serine/threonine kinase 1)
- DDIT3 (DNA damage inducible transcript 3)
- ACO2 (aconitase 2)
- TNF (tumor necrosis factor)
- HMOX1 (heme oxygenase 1)
- CAT (catalase)
- MAPK1 (mitogen-activated protein kinase 1)
- NAMPT (nicotinamide phosphoribosyltransferase)
- IFNG (interferon gamma)
- CD36 (CD36 molecule (CD36 blood group))
- CDKN1A (cyclin dependent kinase inhibitor 1A)
- GCLC (glutamate-cysteine ligase catalytic subunit)
- CASP8 (caspase 8)
- ANXA2 (annexin A2)
- IGF1 (insulin like growth factor 1)
- IL1B (interleukin 1 beta)
- ACHE (acetylcholinesterase (Yt blood group))
- MAPK3 (mitogen-activated protein kinase 3)
- VEGFA (vascular endothelial growth factor A)
- TP53 (tumor protein p53)
- PLAUR (plasminogen activator, urokinase receptor)
- FKBP4 (FKBP prolyl isomerase 4)
- MAPT (microtubule associated protein tau)
- ATF4 (activating transcription factor 4)
- PARP1 (poly(ADP-ribose) polymerase 1)
- BAX (BCL2 associated X, apoptosis regulator)
- ACO1 (aconitase 1)

Set: Retinal Degeneration
Link: http://ctdbase.org/detail.go?type=disease&acc=MESH:D012162
